Organism: Homo sapiens
Source: ChEA3 tissue library, fibroblast
Content: genes co-expressed with the factor in samples of this tissue

Co-expressed genes (300):
MTCO1P27, HMGB1P19, PATE3, AC004920.2, CYP4A22, RP11-640N20.1, NOC3L, OTULIN, RP11-1023L17.1, RESF1, TAS2R13, CTAGE8, PCDH11X, RPL12P20, RP11-332O19.2, RP3-520B18.1, RAB3GAP2, UTP20, LRRC74BNL, RP11-158L12.2, AC011290.5, KIAA1958, HHIPL2, SALL2, GCNT2,
KANSL2, WNK3, DNAI7, TET1, KIAA1143, RBM47, LIN28B, CH17-39B16.1, MBTD1, TCERG1, HYAL3, SALL1, LY6G5B, GABRB3, GCC2, CHD7, POU2F1, SNRPGP9, ESRP1, RP11-815I9.5, CXADR, ZMYM2, USP15, JARID2, USP44,
ADGRV1, ALMS1, LCK, MYO5C, AF013593.1, SRIP2, CECR2, P2RY1, NANOG, FAM169A, ZNF43, ZFP42, FZD3, AC011295.1, LIN28A, PRDM10, FGFR2, TRIM24, HMGCR, AC019129.1, F11R, RP11-313J2.1, TRIM71, DHTKD1, ZNF121,
SORL1, NR6A1, PROM1, NEURL1, L1TD1, VWDE, KLHL23, SACK1F, CCNT2, AIF1L, RP11-193H5.7, RP11-255H23.2, DLGAP1, ESCO1, ACVR2B, GRID2, NDUFA5P11, IQGAP2, CD24, TC2N, SALL4, ARHGAP8, SYNE4, AC021876.4, IL1RAP,
TUNAR, PLA2G3, ADD2, IL17RD, NKAIN1, JMJD1C, DGKK, CRIPTO, JADE1, IGF2BP1, CCDC88C, STRBP, KDM6A, L3MBTL1, MAL2, RAB11FIP4, IGDCC3, N4BP2, TTC9, SINHCAF, PROKR1, B3GAT1, AASS, SET, CRIP3,
ADNP2, BNIP3P9, ARFGEF3, STK26, MTND2P9, RP11-231P20.2, CACNA1B, BEND4, NPL, ZNF678, CGNL1, PHC1, ZNF525, FGD4, FNBP1L, EPHA1, PRKCQ, RP11-834C11.7, NLGN4X, CDH3, CALN1, TNRC6C, GLS2, SLC7A3, GALNT17,
LRRN1, SCG3, GULP1, PREX2, PRKX, TERF1, CAMKV, MDN1, PIKFYVE, DENND1C, PIM2, CORO2A, VASH2, INPP5F, CTA-215D11.4, CHST4, SMNDC1, VRTN, HOOK1, SEPHS1, SNAPIN, FHIP1A, FGFBP3, ZNF462, KDF1,
ENTREP1, KB-1205A7.1, RAB39A, ZNF92, CTTNBP2, CCDC141, KLKB1, FHDC1, PAWR, IGSF21, ORC2, SNRPN, HTR7, SEMA6A, ENAH, RP5-862P8.2, GRK3, RP11-1060J15.5, TEX15, PLEKHH1, MAP7, KCNK5, KIF21B, AC073264.10, MYCN,
GNAL, SECISBP2, KRT18P31, KLHDC7A, NPM1, CCNB1IP1, EPB41, HLA-DOA, GLDC, CREB1, SMARCC1, ZNF732, PRKCI, AKAP9, GPR63, RIMS4, UNC13A, POLR3G, COBL, PTPRZ1, TENT4B, TMEM125, SYT6, AGTPBP1, NLN,
ZNF724, UBXN7, RP11-601I15.1, PKIB, ZNF286B, JPH1, ZNF141, NELL2, PHF21B, ADCY2, ARL5B, DCP2, RPL19P13, SASS6, MTF2, HIGD1AP1, ZNF195, STX3, USP24, ATCAY, IGSF1, PIK3C2A, ATF7IP, SCNN1A, CCNG1,
PLEKHG4B, DSC2, N4BP3, ZNF649, PRSS45P, SYT2, RNPC3, CTNNA2, DSG2, CDH1, RP13-258O15.1, TPTEP1, HLA-DPB2, PDE7A, NLRP2, TUBB2B, RP11-1415C14.3, RP11-281O15.7, U2SURP, USP9X, EPB41L4B, CCND2, DUSP16, PCCA, RP11-402L1.12,
MAPK6, RIMKLB, FAR2P2, RP11-155G14.1, TMEM151B, TDRP, GOLGA2P5, BAZ2B, ZNF850, ZNF93, ZNF681, CYP27C1, AP1M2, FREM2, RP11-520B13.8, KIAA1671, CYYR1, LRBA, SMG1P1, PHLPP1, BPTF, PAXBP1, AC243945.1, AQP4, GPRIN2

Transcription factor: ZNF33A (zinc finger protein 33A)
